Organism: Mus musculus
Source: Gene Ontology annotations
Aspect: biological process
Evidence codes: IEA electronic annotation; IMP mutant phenotype; ISO sequence orthology

Genes annotated directly (6):
- Ascl3 (achaete-scute family bHLH transcription factor 3): involved in, IMP (occurs in duct of salivary gland; occurs in acinus of salivary gland) PMID:18572159; IMP (occurs in duct of salivary gland; occurs in acinus of salivary gland) PMID:21377457
- Cst3 (cystatin C): involved in, IEA
- Fgf10 (fibroblast growth factor 10): involved in, IEA; ISO
- Muc19 (mucin 19): acts upstream of or within, IMP PMID:37475871
- Nkx3-1 (NK3 homeobox 1): acts upstream of or within, IMP (results in development of minor salivary gland) PMID:10906459
- Tfcp2l1 (transcription factor CP2-like 1): acts upstream of or within, IMP (results in development of salivary gland) PMID:17079272

Further genes annotated to more specific terms (34):
Bmp7, Cdh1, Clcn2, Ctnnd1, Dag1, Eda, Edar, Egfr, Esrp1, Esrp2, Fgf7, Fgf8, Fgfr1, Fgfr2, Il6, Lama1, Lama5, Nfib, Nrp1, Pax6, Pdgfb, Plxna1, Plxnd1, Polb, Sema3a,
Sema3c, Shh, Tgfb1, Tgfb2, Tgfb3, Tgm2, Tnf, Twsg1, Xbp1

GO term: salivary gland development
The process whose specific outcome is the progression of the salivary gland over time, from its formation to the mature structure. Salivary glands include any of the saliva-secreting exocrine glands of the oral cavity.
Identifier: GO:0007431
Parent terms: is a gland development; part of exocrine system development
Child terms with annotated genes: salivary gland morphogenesis (34); cell differentiation involved in salivary gland development (5)
